ASAH1-related sphingolipidosis
Homo sapiens, GenCC gene-disease validity submissions

Identifier: MONDO:0100524

Genes (1):
- ASAH1 (N-acylsphingosine amidohydrolase 1): definitive (autosomal recessive, ClinGen) PMID:8955159 PMID:11241842
